# preaxial polydactyly type IV

Organism: Rattus norvegicus
Source: Rat Genome Database disease ontology annotations
Evidence codes: ISO sequence orthology

A polydactyly that has material basis in heterozygous mutation in the GLI3 gene on chromosome 7p14.

Genes annotated directly (2):
- Gli3 (GLI family zinc finger 3): ISO from CTD; ISO from OMIM; ISO PMID:15811011; 2 more
- Zic3 (Zic family zinc finger 3): ISO PMID:22234993

Identifier: DOID:0060985
Synonyms: CP1; crossed polydactyly type 1; crossed polydactyly type I; POLYSYNDACTYLY 4; PPD4; preaxial polydactyly 4
Parent terms: is a autosomal dominant disease; is a Preaxial Polydactyly
